Cancer cell, Liver, Intrahepatic cholangiocarcinoma
Mus musculus, CellMarker 2.0

Cell Ontology: CL:0001064
Papers: Yap-Sox9 signaling determines hepatocyte plasticity and lineage-specific hepatocarcinogenesis. Journal of hepatology 2021 (PMID 34793870)
Tissue: Liver
Condition: Intrahepatic cholangiocarcinoma

Marker genes (2):
- Afp (alpha fetoprotein): experiment (PMID 34793870)
- Gpc3 (glypican 3): experiment (PMID 34793870)
